Organism: Homo sapiens
Source: Harmonizome

USP18 (isg15-specific protease activity; Catalysis of the hydrolysis of ISG15, a small ubiquitin-related modifier, from previously modified substrates. (Gene Ontology, GO_0019785))
SLC5A1, SLC5A2 (glucose:sodium symporter activity; Catalysis of the transfer of a solute or solutes from one side of a membrane to the other according to the reaction: glucose(out) + Na+(out) = glucose(in) + Na+(in). (Gene Ontology, GO_0005412))
NEU1, NEU2, NEU3, NEU4 (alpha-sialidase activity; Catalysis of the hydrolysis of alpha-glycosidic linkages in oligo- or poly(sialic) acids. (Gene Ontology, GO_0016997))
SMS, SRM (spermidine synthase activity; Catalysis of the reaction: S-adenosylmethioninamine + putrescine = 5'-methylthioadenosine + spermidine. (Gene Ontology, GO_0004766))
DPM1, POMT1, POMT2, SDF2 (dolichyl-phosphate-mannose-protein mannosyltransferase activity; Catalysis of the reaction: dolichyl phosphate D-mannose + protein = dolichyl phosphate + O-D-mannosylprotein. (Gene Ontology, GO_0004169))
ALKBH8, TRMT2B (trna (uracil) methyltransferase activity; Catalysis of the transfer of a methyl group from a donor to a uracil residue in a tRNA molecule. (Gene Ontology, GO_0016300))
ALOX15 (eoxin a4 synthase activity; Catalysis of the reaction: leukotriene A4 = eoxin A4. (Gene Ontology, GO_0097260))
PGM2L1 (glucose-1,6-bisphosphate synthase activity; Catalysis of the reaction: 3-phospho-D-glyceroyl phosphate + alpha-D-glucose 1-phosphate = 3-phospho-D-glycerate + alpha-D-glucose 1,6-bisphosphate + H(+). (Gene Ontology, GO_0047933))
GCK, HK1, HK2, HK3, HKDC1 (mannokinase activity; Catalysis of the reaction: ATP + D-mannose = ADP + D-mannose 6-phosphate. (Gene Ontology, GO_0019158))
FMO3 (trimethylamine monooxygenase activity; Catalysis of the reaction: N,N,N-trimethylamine + NADPH + H+ + O2 = N,N,N-trimethylamine N-oxide + NADP+ + H2O. (Gene Ontology, GO_0034899))
ADSS2, ADSS1 (adenylosuccinate synthase activity; Catalysis of the reaction: L-aspartate + GTP + IMP = N(6)-(1,2-dicarboxyethyl)-AMP + GDP + 3 H(+) + phosphate. (Gene Ontology, GO_0004019))
NOS1, NOS2, NOS3 (nitric-oxide synthase activity; Catalysis of the reaction: L-arginine + n NADPH + n H+ + m O2 = citrulline + nitric oxide + n NADP+. (Gene Ontology, GO_0004517))
NT5C2 (nucleoside phosphotransferase activity; Catalysis of the reaction: a nucleotide + a 2'-deoxynucleoside = a nucleoside + a 2'-deoxynucleoside 5'-monophosphate. (Gene Ontology, GO_0050146))
GDPD2 (glycerophosphoinositol inositolphosphodiesterase activity; Catalysis of the reaction: H2O + 1-(sn-glycero-3-phospho)-1D-myoinositol = 1D-myo-inositol 1-phosphate + glycerol. (Gene Ontology, GO_0047394))
PRPF31 (snrnp binding; Interacting selectively and non-covalently with any part of a small nuclear ribonucleoprotein particle. (Gene Ontology, GO_0070990))
GFPT1, GFPT2 (glutamine-fructose-6-phosphate transaminase (isomerizing) activity; Catalysis of the reaction: beta-D-fructose 6-phosphate + L-glutamine = D-glucosamine 6-phosphate + L-glutamate. (Gene Ontology, GO_0004360))
TYMS (5,10-methylenetetrahydrofolate-dependent methyltransferase activity; Catalysis of the transfer of a methyl group to an acceptor molecule; dependent on the presence of 5,10-methylenetetrahydrofolate. (Gene Ontology, GO_0042083))
ABHD12, ABHD6, FAAH, MGLL, PNLIPRP2 (acylglycerol lipase activity; Catalysis of the reaction: H2O + acylglycerol = a fatty acid + glycerol. (Gene Ontology, GO_0047372))
DCC, UNC5C (netrin receptor activity; Combining with a netrin signal and transmitting the signal from one side of the membrane to the other to initiate a change in cell activity. (Gene Ontology, GO_0005042))
TTLL10, TTLL3 (protein-glycine ligase activity; Catalysis of the posttranslational transfer of one or more glycine residues to a specific glutamate residue on a target protein. (Gene Ontology, GO_0070735))
TRMT2B (trna (m5u54) methyltransferase activity; Catalysis of the transfer of a methyl group from a donor to the C5 atom of the uridine residue at position 54 in a tRNA molecule. (Gene Ontology, GO_0030696))
KYAT1 (l-phenylalanine-oxaloacetate transaminase activity; Catalysis of the reaction L-phenylalanine + oxaloacetate = phenylpyruvate + aspartate. (Gene Ontology, GO_0036141))
ACAA1, ACADL, ACOX1 (palmitoyl-coa oxidase activity; Catalysis of the reaction: palmitoyl-CoA + O2 = trans-2,3-dehydropalmitoyl-CoA + hydrogen peroxide. (Gene Ontology, GO_0016401))
SNCA (phospholipase d inhibitor activity; Stops, prevents or reduces the activity of a phospholipase D, an enzyme that catalyzes the reaction: a phosphatidylcholine + H2O = choline + a phosphatidate. (Gene Ontology, GO_0060961))
BCAT1, BCAT2 (l-leucine transaminase activity; Catalysis of the reaction: 2-oxoglutarate + L-leucine = 4-methyl-2-oxopentanoate + L-glutamatic acid. (Gene Ontology, GO_0052654))
AOC1 (methylputrescine oxidase activity; Catalysis of the reaction: N-methylputrescine + H2O + O2 = N-methylaminobutanal + NH3 + hydrogen peroxide + H+. (Gene Ontology, GO_0052599))
CANT1, ENTPD4, ENTPD5, ENTPD6 (uridine-diphosphatase activity; Catalysis of the reaction: UDP + H2O = UMP + phosphate. (Gene Ontology, GO_0045134))
CCR7 (chemokine (c-c motif) ligand 21 binding; Interacting selectively and non-covalently with chemokine (C-C motif) ligand 21. (Gene Ontology, GO_0035758))
CHRNA9 (acetylcholine-gated cation channel activity; Catalysis of the transmembrane transfer of a cation by a channel that opens when acetylcholine has been bound by the channel complex or one of its constituent parts. (Gene Ontology, GO_0022848))
CTH (l-cystine l-cysteine-lyase (deaminating); Catalysis of the reaction: L-cystine + H2O <=> pyruvate + NH3 + thiocysteine. Thiocysteine is also known as cysteine persulfide. (Gene Ontology, GO_0044540))

Collection: GO Molecular Function Annotations 2015
